# Mast cell, Colorectum, Colorectal Cancer

Organism: Homo sapiens
Source: CellMarker 2.0
Tissue: Colorectum
Condition: Colorectal Cancer

Marker genes (1):
- KIT (KIT proto-oncogene, receptor tyrosine kinase): experiment (PMID 34492588)

Cell Ontology: CL:0000097
Papers: Overexpression of transposable elements is associated with immune evasion and poor outcome in colorectal cancer. European journal of cancer (Oxford, England : 1990) 2021 (PMID 34492588)
